GO term: xylulose metabolic process
Species: Schizosaccharomyces pombe
Database: Gene Ontology annotations
Description: The chemical reactions and pathways involving xylulose, the ketopentose threo-2-pentulose.
Identifier: GO:0005997
Synonyms: xylulose metabolism
Parent terms: is a pentose metabolic process
Child terms with annotated genes: xylulose catabolic process (1)
Aspect: biological process
Evidence codes: IBA biological aspect of ancestor

Genes annotated directly (1):
- xks1 (xylulose kinase): involved in, IBA
